lobodontia
Drosophila melanogaster, Alliance of Genome Resources disease annotations

A tooth disease characterized by supernumerary cusps and a single pyramid-shaped molar root that has material basis in heterozygous mutation in the ASCL5 gene on chromosome 1q32. Canines and premolars may show a tritubercular structure or prominent cusp tips.

Identifier: DOID:0070690
Synonyms: multiple conical teeth; Odd Shapes of Teeth
Parent terms: is a autosomal dominant disease; is a Tooth Abnormalities
Evidence codes: IEA electronic annotation

Associated genes (3):
- ac (achaete): implicated via orthology, IEA based on ASCL5 (Hsa)
- l(1)sc (lethal of scute): implicated via orthology, IEA based on ASCL5 (Hsa)
- sc (scute): implicated via orthology, IEA based on ASCL5 (Hsa)
